# TG(18:3(6Z,9Z,12Z)/18:2(9Z,12Z)/22:6(4Z,7Z,10Z,13Z,16Z,19Z))

Organism: Homo sapiens
Source: Harmonizome dataset HMDB Metabolites of Enzymes
Set type: metabolite
Association: protein-metabolite associations by manual literature curation
Measurement: association by literature curation

Genes (34):
- CPT1A (carnitine palmitoyltransferase 1A)
- CD36 (CD36 molecule (CD36 blood group))
- SLC27A1 (solute carrier family 27 member 1)
- MOGAT1 (monoacylglycerol O-acyltransferase 1)
- CEL (carboxyl ester lipase)
- APOE (apolipoprotein E)
- PLB1 (phospholipase B1)
- PNLIPRP2 (pancreatic lipase related protein 2 (gene/pseudogene))
- PNPLA3 (patatin like domain 3, 1-acylglycerol-3-phosphate O-acyltransferase)
- MGLL (monoglyceride lipase)
- APOB (apolipoprotein B)
- LIPC (lipase C, hepatic type)
- CES1 (carboxylesterase 1)
- APOA1 (apolipoprotein A1)
- PNLIP (pancreatic lipase)
- LIPF (lipase F, gastric type)
- LIPA (lipase A, lysosomal acid type)
- APOA5 (apolipoprotein A5)
- PNLIPRP1 (pancreatic lipase related protein 1)
- MOGAT3 (monoacylglycerol O-acyltransferase 3)
- CETP (cholesteryl ester transfer protein)
- LIPG (lipase G, endothelial type)
- P4HB (prolyl 4-hydroxylase subunit beta)
- PNPLA4 (patatin like domain 4, phospholipase and triacylglycerol lipase)
- CPT2 (carnitine palmitoyltransferase 2)
- APOA4 (apolipoprotein A4)
- MTTP (microsomal triglyceride transfer protein)
- DGAT2 (diacylglycerol O-acyltransferase 2)
- DGAT1 (diacylglycerol O-acyltransferase 1)
- CPT1B (carnitine palmitoyltransferase 1B)
- LIPE (lipase E, hormone sensitive type)
- LPL (lipoprotein lipase)
- MOGAT2 (monoacylglycerol O-acyltransferase 2)
- APOC3 (apolipoprotein C3)

Link: http://www.hmdb.ca/metabolites/HMDB53067
